Organism: Homo sapiens
Source: Enrichr library BioPlex 2017
Set type: proteins that physically interact with the named protein or belong to its complex
Resource: http://bioplex.hms.harvard.edu/

Genes (38):
- ANKRD49 (ankyrin repeat domain 49)
- ARHGAP22 (Rho GTPase activating protein 22)
- BTBD1 (BTB domain containing 1)
- CACNG2 (calcium voltage-gated channel auxiliary subunit gamma 2)
- CACNG5 (calcium voltage-gated channel auxiliary subunit gamma 5)
- CRY1 (cryptochrome circadian regulator 1)
- CRY2 (cryptochrome circadian regulator 2)
- CSNK1D (casein kinase 1 delta)
- DRICH1 (aspartate rich 1)
- FAM110B (family with sequence similarity 110 member B)
- FAM199X (family with sequence similarity 199, X-linked)
- FKBPL (FKBP prolyl isomerase like)
- FOXP2 (forkhead box P2)
- GAPVD1 (GTPase activating protein and VPS9 domains 1)
- HSPA8 (heat shock protein family A (Hsp70) member 8)
- KLHL42 (kelch like family member 42)
- LDLRAD4 (low density lipoprotein receptor class A domain containing 4)
- MICU2 (mitochondrial calcium uptake 2)
- MTMR4 (myotubularin related protein 4)
- NXF2 (nuclear RNA export factor 2)
- OCLN (occludin)
- PCMT1 (protein-L-isoaspartate (D-aspartate) O-methyltransferase)
- PDE4DIP (phosphodiesterase 4D interacting protein)
- PER1 (period circadian regulator 1)
- PER2 (period circadian regulator 2)
- POTEF (POTE ankyrin domain family member F)
- PRKAR2B (protein kinase cAMP-dependent type II regulatory subunit beta)
- RNF43 (ring finger protein 43)
- RP2 (RP2 activator of ARL3 GTPase)
- RPS4Y2 (ribosomal protein S4 Y-linked 2)
- SACK1H (scaffolding CK1 anchoring protein H)
- SAMTOR (S-adenosylmethionine sensor upstream of mTORC1)
- SNX24 (sorting nexin 24)
- SSMEM1 (serine rich single-pass membrane protein 1)
- TNFRSF1A (TNF receptor superfamily member 1A)
- TRA2A (transformer 2 alpha homolog)
- UQCC1 (ubiquinol-cytochrome c reductase complex assembly factor 1)
- ZNF618 (zinc finger protein 618)

Gene set: CSNK1E
